GO term: PCNA-p21 complex
Species: Macaca mulatta
Database: Gene Ontology annotations
Description: A protein complex that contains the cyclin-dependent protein kinase inhibitor p21WAF1/CIP1 bound to PCNA; formation of the complex inhibits DNA replication.
Identifier: GO:0070557
Parent terms: is a nuclear protein-containing complex
Aspect: cellular component
Evidence codes: IEA electronic annotation

Genes annotated directly (2):
- CDKN1A (cyclin dependent kinase inhibitor 1A): part of, IEA
- PCNA (proliferating cell nuclear antigen): part of, IEA
